MRPL19 (Saccharomyces cerevisiae): relations recorded in curated interaction databases

MRPL19 interacts with CCR4 (BioGRID) [PMID 29158339]; MRPL1 (IntAct/BioGRID) [PMID 11805826, 16429126]; MRPL11 (IntAct) [PMID 16554755]; MRPL3 (IntAct/BioGRID) [PMID 11805826, 16429126]; MRPL35 (IntAct/BioGRID) [PMID 11805826, 16429126]; MRPL37 (IntAct/BioGRID) [PMID 16554755]; MRPL4 (IntAct/BioGRID) [PMID 11805826, 16429126]; NAB2 (BioGRID) [PMID 19840948]; SSA2 (IntAct) [PMID 16429126].
MRPL19 is in a complex with MRPL1 (IntAct) [PMID 14681455, 25609543, 28154081]; MRPL10 (IntAct) [PMID 14681455, 25609543, 28154081]; MRPL11 (IntAct) [PMID 14681455, 25609543, 28154081]; MRPL13 (IntAct) [PMID 14681455, 25609543, 28154081]; MRPL15 (IntAct) [PMID 14681455, 25609543, 28154081]; MRPL16 (IntAct) [PMID 14681455, 25609543, 28154081]; MRPL17 (IntAct) [PMID 14681455, 25609543, 28154081]; MRPL20 (IntAct) [PMID 14681455, 25609543, 28154081]; MRPL22 (IntAct) [PMID 14681455, 25609543, 28154081]; MRPL23 (IntAct) [PMID 14681455, 25609543, 28154081]; MRPL24 (IntAct) [PMID 14681455, 25609543, 28154081]; MRPL27 (IntAct) [PMID 14681455, 25609543, 28154081]; MRPL28 (IntAct) [PMID 14681455, 25609543, 28154081]; MRPL3 (IntAct) [PMID 14681455, 25609543, 28154081]; MRPL32 (IntAct) [PMID 14681455, 25609543, 28154081]; MRPL33 (IntAct) [PMID 14681455, 25609543, 28154081]; MRPL35 (IntAct) [PMID 14681455, 25609543, 28154081]; MRPL36 (IntAct) [PMID 14681455, 25609543, 28154081]; MRPL37 (IntAct) [PMID 14681455, 25609543, 28154081]; MRPL38 (IntAct) [PMID 14681455, 25609543, 28154081]; MRPL39 (IntAct) [PMID 14681455, 25609543, 28154081]; MRPL4 (IntAct) [PMID 14681455, 25609543, 28154081]; MRPL40 (IntAct) [PMID 14681455, 25609543, 28154081]; MRPL44 (IntAct) [PMID 14681455, 25609543, 28154081]; MRPL49 (IntAct) [PMID 14681455, 25609543, 28154081].
MRPL19 is in a complex with MRPL50 (IntAct) [PMID 14681455, 25609543, 28154081]; MRPL51 (IntAct) [PMID 14681455, 25609543, 28154081]; MRPL9 (IntAct) [PMID 14681455, 25609543, 28154081].